PITX1 human tf ARCHS4 coexpression
Homo sapiens, Enrichr library ARCHS4 TFs Coexp

Set type: genes whose expression correlates most with the named gene across public RNA-seq samples
Resource: http://amp.pharm.mssm.edu/archs4

Genes (299):
A2ML1, A4GALT, ABC7-42418200C9.1, AC006509.7, AC008686.1, AC073055.2, ADAM15, AFMID, AHDC1, AKT1S1, ALS2CL, ALYREF, ANXA8, APOBEC3D, AQP3, ARHGEF26, ARID3A, ATAD3A, ATP12A, AVPI1, BCDIN3D, BNIPL, BOP1, BPNT1, BTN3A2,
C15orf62, C1orf116, C6orf132, CAPN1, CDC42BPG, CDC42EP1, CDKL1, CDKN2A, CDT1, CEP43, CFAP251, CHST5, CLTB, CLUH, CNFN, CNNM2, CNOT12, COMMD4, CPEB1, CRCT1, CRNN, CRYBG2, CSNK1E, CSTA, CSTB,
CTD-2062F14.2, CTD-2299E8.1, CYSRT1, DCUN1D3, DLX4, DNAJB5P1, DNASE1, DSG3, DUOX1, DUOXA1, DUS1L, DYNC2I2, ECI1, ECM1, EEF1A1P31, EI24, EIF5AL1, EMP1, EMX2, ENDOU, ENTR1, EPHA2, EPN3, EPS8L1, EPS8L2,
ESRP2, EVPL, EVPLL, EYA1, FADS3, FAM25A, FOXD2, FOXN1, FOXP1, GADD45GIP1, GBP1P1, GBP6, GCM1, GIPC1, GJB2, GPLD1, GPR35, GPR85, GRHL3, GTF2IP13, HDGF, HEPACAM, HMGN1P14, HOXA5, HOXC11,
HS3ST1, HTATSF1P1, IER5L, IL36A, IQGAP3, IRAK1, IRF2BPL, ITPKC, IVL, JAG2, JUP, KAZALD1, KCNJ2, KCNJ3, KLK10, KLK11, KLK12, KLK13, KLLN, KRT13, KRT19, KRT4, KRT78, LAD1, LAMA5,
LIPH, LPIN3, LRFN4, LRRC37A, LRRC69, LRTM1, LY6D, LY6K, LYPD2, LYPD3, LYPD4, MAB21L4, MACC1, MAL, MARCKSL1P2, MARVELD2, MARVELD3, MAST4, MBD3, MEMO1, MIX23, MMAB, MMACHC, MRPL12, MTA2,
MTCO2P22, MTCYBP18, MTHFD2P1, MTND4LP30, MTND4P24, MUC21, MYO10, MYO3B, NABP1, NCCRP1, NDUFS6, NEK8, NIBAN2, NOG, NR2F6, NTNG1, PADI1, PAQR7, PAX9, PCDHA5, PCDHB1, PCNX2, PDGFA, PGBD4, PGLYRP3,
PKP3, PLCD3, PLD5, PLEKHA3, PLEKHN1, PPARA, PPDPF, PPL, PPP1R13L, PPP1R14B, PROM2, PRSS22, PRSS27, PTGES, PTK6, RAB12, RAET1L, RANBP1, RAPGEFL1, RARG, RECQL4, RHCG, RHD, RHOD, RHOV,
RHOXF2B, RIN1, RIPK4, RNASE7, RNF122, RNF39, RP11-112J1.1, RP11-113I24.1, RP11-154D6.2, RP11-179A10.2, RP11-24B13.2, RP11-290O12.1, RP11-324H7.1, RP11-354K4.1, RP11-43P5.1, RP11-484L7.1, RP11-628J14.1, RP11-694O4.1, RP11-93O17.2, RP4-569D19.5, RP5-928E24.4, RPGRIP1, RPS2, RPS3AP46, RPS7P1,
RPSAP48, RREB1, RSKR, S100A14, S100A16, SACK1G, SACK1H, SAPCD2, SCEL, SCIN, SCRIB, SCYL3, SEMA3F, SERINC2, SERPINB13, SFN, SH3GL1, SHOX, SLC25A10, SLC25A48, SLC2A4RG, SLC60A2P1, SLC7A5, SLITRK5, SLURP1,
SPATA4, SPINK5, SPINT1, SPNS2, SPRR1A, SPRR1B, SPRR2A, SPRR2D, SPRR2E, SPRR3, SREBF1, SRM, SULT1A1, SULT2B1, SYDE1, SYT12, TACSTD2, TEDC1, TGM1, TGM3, TIMM50, TMEM184A, TMPRSS11A, TMPRSS11B, TMPRSS11D,
TMPRSS11E, TOMM40, TRAF7, TRIM29, TRIM41, TRIP10, TRIP6, TTC28, TTLL12, UBE2M, UBE2S, UBTFL9, VDAC1P8, VRK3, VSIG10L, Z97634.3, ZC3H18, ZNF185, ZNF414, ZNF598, ZNF688, ZNF812P, ZNHIT1, ZSWIM1
